GO term: pyruvate decarboxylation to acetyl-CoA
Species: Sus scrofa
Database: Gene Ontology annotations
Description: The chemical reactions and pathways resulting in the formation of acetyl-CoA from pyruvate.  In most organisms, this pathway links glycolysis to the TCA cycle, by a series of three reactions carried out by a multisubunit complex called the 'pyruvate dehydrogenase complex', even though pyruvate dehydrogenase activity describes only one of those reactions. The combination of the three reactions can be summarized as: pyruvate + coenzyme A + NAD+ -> acetyl-CoA + CO2 + NADH.
Identifier: GO:0006086
Synonyms: acetyl-CoA anabolism from pyruvate; acetyl-CoA biosynthetic process from pyruvate; acetyl-CoA formation from pyruvate; acetyl-CoA synthesis from pyruvate; oxidative decarboxylation of pyruvate; pyruvate dehydrogenase pathway
Parent terms: is a acetyl-CoA biosynthetic process; is a pyruvate metabolic process; part of aerobic respiration
Aspect: biological process
Evidence codes: IBA biological aspect of ancestor; IEA electronic annotation; ISS sequence or structural similarity

Genes annotated directly (5):
- DLAT (dihydrolipoamide S-acetyltransferase): involved in, IEA; IBA
- DLD (dihydrolipoamide dehydrogenase): involved in, IEA; ISS
- PDHA1 (pyruvate dehydrogenase E1 subunit alpha 1): involved in, IEA; ISS; IBA
- PDHB (pyruvate dehydrogenase E1 subunit beta): involved in, IEA; IBA
- PDHX (pyruvate dehydrogenase complex component X): involved in, IEA
